# MEF2B (myocyte enhancer factor 2B)

Organism: Homo sapiens
Source: ChEA3 tissue library, osteoblast
Content: genes co-expressed with the factor in samples of this tissue

Co-expressed genes (300):
TMEM240, WRAP73, AC018755.16, RP1-37E16.12, FLYWCH2, YPEL3, KLF2P4, KLF2P1, POTEF, CST3, FAR2P1, DUSP23, GTF2IRD2P1, EVA1B, DNAJC4, TNFRSF6B, CTD-2192J16.22, COX19, TLR9, TMEM42, NR2F1, CASP5, POTEE, BLOC1S4, ANTKMT,
CTD-3214H19.4, RPL7P47, FKBP5, RPL13P2, CTU1, PILRA, HS3ST4, UCN, RPL26P19, TEX13A, PAPLN, RP11-290H9.2, COL9A2, DCUN1D2, SPSB3, TRIL, CDC42EP5, C15orf61, PCDHGA3, RAD51AP2, HR, FSTL5, TIMP4, ZNF688, PCDHAC2,
CH507-396I9.7, TSC22D3, HS6ST1P1, MMP23A, CTC-260F20.3, RPL18P13, A1BG, AC104131.1, SP8, RPL15P18, PLD3, PGLS, RPS2P4, FBXO2, FIBIN, EBPL, SCNN1D, ZNF444, NSUN5P2, MFAP4, ZNF865, RP11-26H16.1, C1orf56, SLC7A10, NPW,
ARMC12, HOXD11, NME3, HOXD10, RBCK1, PTX3, RBM46, TSSK3, FAR2P4, PPP1R35, FAR2P2, NPIPB9, GRIN3B, CYP4F62P, FBXL15, SCRG1, PCDHA5, ABHD17A, HAND2, CBY3, RP11-483K5.2, CTXN3, FBXL8, RP11-195F19.29, RPS7P8,
ZNF683, IGFBP2, FMO4, CPM, EEF1A1P8, CILP2, MKNK2, MCEE, PCDHA2, SULT6B1, RAB24, CDKN1C, TMUB2, ST20-MTHFS, CLDND2, RPL7AP11, GPX3, PODNL1, CLEC14A, HIF3A, DSC3, AC005281.1, SLC16A12, CYTL1, RP11-475C16.1,
EID2, TSNAXIP1, MROH6, PRORSD1P, CDH20, CEL, TRABD, RP1-102E24.1, KRT10, FAM89B, CZIB, FTH1P12, VSIG8, TM2D1, ELANE, EEF1A1P12, JUND, SLPI, TMEM216, NKX6-2, SLC13A3, SERPINF1, RERG, ROR2, XXYAC-YRM2136_A.2,
IQSEC3P1, FMO1, CXCL14, FBXL12, ZGPAT, RPL35P5, TMEM243, AC110615.1, TPM3P8, SYN2, FOXO1, MXD4, RRAS, RP11-159D12.5, RBP2, WASH7P, CMTM8, BBC3, MIR1199, INAFM1, DAP3P1, RNASEK-C17orf49, ACKR1, HOXD9, CCR10,
ISCU, NPEPL1, CILP, SCARA5, TCEAL1, SCX, DNAJC12, SLCO6A1, KMT5C, ABC7-42391500H16.4, PDCD7, MTHFSD, IFITM5, LAMA2, PPP1R1C, IMPA2, AC226119.4, PCDHA3, TRADD, NPDC1, RP3-514P16.1, DRD4, BEX4, SSBP4, TMEM198,
AB019441.29, ZNF580, BICRA, HESX1, RP11-12M9.3, PNMA8B, ATF4P3, PER1, RP11-101E3.5, MMP7, SMIM1, HSPA2, SERPINA3, RP11-146N23.1, TEX29, AC010091.1, CCS, AIFM3, GRM4, RP11-734J24.1, ALDH1A2, SNHG32, SLCO1B1, NPM1P42, CIDEC,
PDGFD, MYPOP, RHOF, DENND10P1, IL1R2, HCLS1, FABP4, RASL10B, ZNF524, IER5, MDGA2, CCT6A3P, TMEM35B, MGST2, RASA4CP, NR2F6, GLT8D2, TMEM204, HOXA11, SGCE, RPS17P2, KAT8, CALML4, TSPAN8, RP11-220D10.1,
INO80B, AC017081.1, AC017081.3, H3C6, SSTR5, TNFRSF1A, CYP4F27P, AZU1, RARRES2P2, EXTL2P1, RP11-430A19.2, HOXA13, NCBP2L, SIX5, RP11-36C20.1, PCDHA12, MADCAM1, ADRA2A, ANGPT1, PPP1R3F, NEBL, SINHCAFP1, CTD-3107M8.2, NEURL2, TMEM196,
SVEP1, ZNRF2P1, RP11-535I24.2, CCL13, LKAAEAR1, NEFL, WBP1, TRIM29, CH17-260O16.1, RP3-375P9.2, PPAN-P2RY11, ADPRM, RP4-669L17.8, ZFTRAF1, AC004837.3, CELA1, OR10AB1P, IFITM2, HDAC7, ANGPTL7, CCDC85A, MIR1915HG, KRT18P3, SCARF2, RXFP2
